# canonical Wnt signaling pathway involved in midbrain dopaminergic neuron differentiation (GO:1904954)

Organism: Homo sapiens
Source: miEAA, GO Annotations indirect mature

microRNAs (87):
- hsa-miR-6129
- hsa-miR-335-5p
- hsa-miR-766-5p
- hsa-miR-3144-3p
- hsa-miR-34c-3p
- hsa-miR-520g-3p
- hsa-miR-4739
- hsa-miR-122b-5p
- hsa-miR-6127
- hsa-miR-320a-3p
- hsa-miR-532-3p
- hsa-miR-3685
- hsa-miR-3162-3p
- hsa-miR-30a-5p
- hsa-miR-375-3p
- hsa-miR-34a-3p
- hsa-miR-506-5p
- hsa-miR-125a-3p
- hsa-miR-221-3p
- hsa-miR-22-3p
- hsa-miR-7108-5p
- hsa-miR-215-5p
- hsa-miR-3688-5p
- hsa-miR-122-5p
- hsa-miR-139-5p
- hsa-miR-6834-5p
- hsa-miR-2113
- hsa-miR-6077
- hsa-miR-624-3p
- hsa-miR-34b-5p
- hsa-let-7a-5p
- hsa-miR-214-3p
- hsa-miR-155-5p
- hsa-miR-512-5p
- hsa-miR-331-3p
- hsa-miR-520h
- hsa-miR-1321
- hsa-miR-142-3p
- hsa-miR-3665
- hsa-miR-6875-5p
- hsa-miR-5586-3p
- hsa-miR-199a-5p
- hsa-miR-3667-3p
- hsa-miR-1226-3p
- hsa-miR-4765
- hsa-miR-4710
- hsa-miR-7106-5p
- hsa-miR-152-3p
- hsa-miR-200b-3p
- hsa-miR-3973
- hsa-miR-4756-5p
- hsa-miR-5684
- hsa-miR-101-3p
- hsa-miR-370-3p
- hsa-miR-34a-5p
- hsa-miR-124-3p
- hsa-miR-150-3p
- hsa-miR-200a-5p
- hsa-miR-5010-3p
- hsa-miR-192-5p
- hsa-miR-3126-5p
- hsa-miR-659-5p
- hsa-miR-548l
- hsa-miR-181a-5p
- hsa-miR-8062
- hsa-miR-4731-5p
- hsa-miR-6130
- hsa-miR-4487
- hsa-miR-607
- hsa-miR-885-5p
- hsa-miR-1301-3p
- hsa-miR-4255
- hsa-miR-744-5p
- hsa-miR-7849-3p
- hsa-miR-1255b-2-3p
- hsa-miR-155-3p
- hsa-miR-148a-3p
- hsa-let-7e-5p
- hsa-miR-4474-3p
- hsa-miR-200a-3p
- hsa-miR-183-3p
- hsa-miR-4510
- hsa-miR-875-5p
- hsa-miR-149-3p
- hsa-miR-6133
- hsa-miR-891a-3p
- hsa-miR-148b-3p
